siroheme biosynthetic process
Schizosaccharomyces pombe, Gene Ontology annotations

The chemical reactions and pathways resulting in the formation of siroheme, a tetrahydroporphyrin with adjacent, reduced pyrrole rings.

Identifier: GO:0019354
Synonyms: sirohaem biosynthesis; sirohaem biosynthetic process; siroheme anabolism; siroheme biosynthesis; siroheme formation; siroheme synthesis
Parent terms: is a heme biosynthetic process
Aspect: biological process
Evidence codes: IBA biological aspect of ancestor; IEA electronic annotation

Genes annotated directly (2):
- met1 (uroporphyrin methyltransferase): involved in, IEA; IBA
- met8 (siroheme synthase): involved in, IEA; IBA
